purine ribonucleoside bisphosphate metabolic process
Homo sapiens, Harmonizome dataset GO Biological Process Annotations 2025

The chemical reactions and pathways involving a purine ribonucleoside bisphosphate, a compound consisting of a purine base linked to a ribose sugar esterified with one phosphate group attached to each of two different hydroxyl groups on the sugar. (Gene Ontology, GO_0034035)

Link: http://amigo.geneontology.org/amigo/term/GO:0034035
Set type: biological process
Association: gene-biological process associations from curated gene annotations
Measurement: association by literature curation

Genes (14):
ABHD14B BPNT1 ENPP1 SULT1A1 SULT1A2 SULT1A3 SULT1B1 SULT1C3 SULT1C4 SULT1E1 SULT2A1 SULT2B1 TPST1 TPST2
